Organism: Homo sapiens
Source: Harmonizome dataset JASPAR Predicted Human Transcription Factor Targets 2025
Set type: transcription factor
Association: target gene-transcription factor associations predicted using known transcription factor binding site motifs
Measurement: association by computational motif search

Genes (2500):
KRTAP4-4, KRTAP4-12, KRTAP4-6, H4C15, KRTAP4-5, KRTAP4-3, KRTAP4-2, LINC02893, ASPHD2, KRTAP2-2, KRTAP4-1, KRTAP4-11, KRTAP4-8, KRTAP2-3, H3C7, KRTAP5-7, PPAN-P2RY11, KRTAP1-3, PLCXD1, KRTAP1-5, ZC3H4, KRTAP1-1, GDNF, NCOA3, KRTAP5-11,
TMEFF2, KLF4, PLPBP, LCE3A, MRPL41, EIF4G3, CLEC11A, KRTAP5-2, ZYG11B, MRI1, EIF3G, H2BC4, QTGAL, RHPN1, CERS1, AKR7A3, TMEM52, ANKRD44, MRPL30, FNDC10, PCDH10, PPFIA3, NLRP4, TIRAP, BUB1B-PAK6,
INPP5F, L1TD1, RNASE7, OPN1MW3, KIF19, ARID3A, LEPROT, ADGRA1, SAE1, NUP50, PNLDC1, RCAN1, EXOSC4, CAMK2A, SCYGR3, LHFPL3, PROC, POLK, LCE3D, SEC14L3, CSTB, STK4, KIAA2013, DUT-AS1, CSF2RA,
ZNF260, AURKAIP1, DMAP1, CAPN10, KRTAP1-4, CMTM4, DENND3, ZNF101, PRKD2, SUN3, APRT, H2AC11, ZNF761, LLGL1, SERGEF, SRMS, OSBPL7, TRIM11, PADI1, NPPC, DOC2B, REPS1, SMIM44, SMURF1, SF3A3,
IL23A, ASMT, STK38, SLC25A30, FXYD6-FXYD2, UNC13D, EEF1D, PXDNL, WDR35, FRMPD1, NIPAL2, TRIM6-TRIM34, GTF2IRD2B, MMP28, CCZ1B, SMIM29, STK24, ETF1, CORO7-PAM16, KLK6, ZNF367, GPR155, SHOX, NOD2, KCNQ1,
TSPAN31, EOLA2, FHOD1, STARD3, TACR3, TMED8, TCERG1L, LSR, SH3RF1, FMR1NB, UBA52, PDSS1, MRM1, GOLGA6L6, GOLGA6L1, GOLGA6L24, GOLGA6L26, ALG12, BCDIN3D, WDR5B, TPK1, FA2H, THOC3, SNRPA, NDUFC1,
MRGPRD, HNRNPDL, PRR20E, KIF9, MROH5, ALG1L2, ARFRP1, GNG14, CCDC112, NOL12, OR6B2, CAMK2N2, CELSR2, ECHS1, MEIG1, PRR29, UBL5, TBC1D3G, S100A2, NLGN1, PRR22, LSM14A, NR0B1, EPS8L2, SND1,
DMRTC1, ZDHHC14, NOVA1, TMPRSS4, CDCA2, ZNF142, MED14, SEMA3D, FBXL17, SIRPB2, PRCD, CHLSN, EMC10, SLC22A23, SPPL2A, SLIT3, STAP2, MMAB, SULT1C4, KCNB2, MKRN1, GOLGA2, CCL17, ZBTB11, LIMK2,
AACS, MFNG, SH3BGRL, POTEG, ATP7A, PGK1, UBE2L5, PEX5L, FRAT2, KLF14, ACTL7B, ALPP, PDE8B, RPS12, POTEI, UBL4A, TFPI, BICC1, CDPF1, NTSR1, U2AF2, H2BK1, H2AB2, MAP4K2, ANAPC2,
GRAMD1C, CDK4, USP25, SPRR1A, CYFIP1, FILIP1, RGL2, KIF2A, BCL2L2, AGAP1, CREB3L3, RAI2, CCDC71L, ITPA, MEMO1, AQP3, POLR1D, CD27, SAV1, POTEB3, BAD, ZFP41, PTPRH, NCF1, GAREM2,
RAB31, TRPM5, PAEP, UNKL, TSPEAR, ZNF70, DEAF1, FAM25G, MRPS23, HHEX, SPMIP5, CALML5, KLHDC7B, OTUD1, SLC45A4, GINS1, SLC39A13-AS1, MKRN2, DGCR6L, XRN1, OBP2A, GSK3B, MYO7A, H2BW1, BRD9,
TRIP13, MRPL33, UBR5, CEACAM16, ZMYND15, ENOPH1, GBGT1, FAM120C, CRELD2, BORA, MZT1, RBM26, BLM, CRLF2, FAM53A, CTSW, NPDC1, CLSPN, PPBP, UTP11, ERLN, ZNF574, PINX1, PIK3R3, TMEM229B,
KLK1, SERPINA2, HS6ST1, KCNK12, SQSTM1, DAZAP2, EMX2, CORO1B, GET1, RNF145, MUC5B, TTLL7, GALR2, CHMP4B, GPX1, MUC1, SCNN1G, HS3ST5, ACYP1, EFNA5, TSNAX, ITGA5, GAL3ST3, GPR37L1, GOLPH3,
CDRT15L2, TXN2, ANGPTL8, ELOF1, BFSP2, KRTAP16-1, GKN1, FN3K, MPST, FOXRED2, GNAQ, KIAA0040, KRTAP10-1, ITGB7, TRIM47, IPO4, GSTT2B, PODNL1, PPFIA2, NFXL1, MSN, FBLIM1, PEDS1, INKA2, HOMER2,
ZNF212, FAXC, AKR7L, STAT3, SLC12A8, PDCD2, OLFM3, RAB20, EIF2B5, PLXNA3, CCDC85A, EIF3A, ZDHHC12, MAN2B2, MTRFR, SULT2B1, INTS1, TBC1D2B, SH2D7, KIAA0319L, KAZN, STPG2, DHX58, FBXL12, CHMP2A,
NINJ1, SBF1, PRSS57, ISG15, TMEM185B, DCLRE1C, RBM48, SLC4A7, CCDC27, B3GAT2, SLC6A12, UBQLN3, SLC35G5, ILRUN, AZIN2, PCNX2, SLC39A2, PAPLN, SEPTIN8, ZAP70, CTSB, SLC25A4, MPG, DHODH, CCDC28B,
SLC49A3, TGDS, HSF5, ENTHD1, BIN1, MYBPC2, ST20-MTHFS, CUX2, HS3ST4, LRRC34, KRT16, CNRIP1, SYT15, CYP26A1, PSG6, ADGRD2, NR1D2, KBTBD12, FAM193B, SLC25A10, MIF4GD, SPTLC2, BORCS8, ANKRD33B, MED12,
PDZRN3, ATG14, GMFB, COMMD3-BMI1, NPY4R2, PKMYT1, NCAPG, RFNG, MMACHC, COLEC11, PEX11A, WDR93, ACP2, SETD2, MKKS, TSTD1, RGPD6, ARHGAP30, FBXO11, PXDN, CTNND2, SIAH3, HTRA2, DPM1, SLC38A1,
PARD6B, STAT5B, ELOVL5, PLPPR4, JAKMIP1, ATL3, PRB2, RTN2, CEACAM19, PPIE, RPL7, BOLA2B, SHROOM1, ART5, RAB3A, STEAP1, POLR2J3, TMEM163, BBLN, VWA1, FAM47E-STBD1, ADAMTSL5, LRFN4, TH, RORA,
S100A8, DNER, PCSK7, DEPDC1B, KCTD17, DNAJB9, HOOK3, POPDC1, MINDY4, FAM20A, ACTN1, CLIC4, POU2F1, TPBGL, DLGAP2, SPTBN5, SLC22A25, ACHE, GGACT, MRPL40, MTUS2, HS3ST6, CORIN, KLK14, LRP8,
CERCAM, SIRT7, MOGAT1, SLC33A2, SLC22A12, GPC2, STAG3, TMEM88, DHH, FCHSD2, LIN9, ARHGAP9, LAG3, APPBP2, SBDS, ANXA5, ALPK3, KRTAP12-2, CPOX, CAMK1, TCEAL8, SMOX, TACR1, SLC27A1, KRTAP10-6,
DNAI2, TVP23C-CDRT4, ZNF83, PRAP1, MCAT, OGDHL, HMX1, IL32, FUT9, SSH2, RIPK2, NFAM1, GALP, STMN1, KRT5, MEIS3, SPHK1, VIL1, KRTAP12-1, RNF32, AP1S2, CT45A8, NQO2, ZNF154, SP3,
PTPDC1, SEC63, GPR157, DSC3, CWH43, THBD, IL17RA, SBK3, APMAP, TMEM131, PARP9, LMNB2, PTPRF, ARPIN-AP3S2, LGALS3BP, IL3RA, ZNF713, PPP1R9B, MIPEP, TSPY10, SEPTIN9, TFAP4, USP48, EIF4EBP3, PLA2G15,
RANBP9, MINDY3, MFAP1, FSCN2, OBSCN, LGALS7B, SIGLEC11, SLC30A1, KRTAP10-3, NSUN7, CHRND, YWHAZ, ANKRD2, CNKSR3, DPYSL5, ECRG4, KCNE5, HCAR2, YDJC, DLGAP3, MOB3B, CARS1, RETSAT, ENY2, F5,
SLFN11, TMEM25, CABP4, CALCR, SCYGR1, UEVLD, MISFA, EIF3D, SCGB1D1, TMEM82, RRP15, NPIPA2, RELA, ANGPTL6, ZFYVE27, PIGW, CCDC69, ZNF394, WASHC1, NUDT3, PLEKHN1, MEPCE, GNPDA1, TTLL9, DUSP15,
SLC9A7, GALNT6, TPSG1, ELOA2, DLX2, IL31, CACNA1A, ENOX1, MRPL38, ACAP1, EFCC1, SLC26A6, SHISA2, CCER1, IER3, GTF3C2, DOK5, HINFP, TTBK1, CDK9, PLSCR1, TRIM2, TPSB2, SH2B1, ZC4H2,
PRPH2, DTD1, ATP11A, MEGF9, HRCT1, ZNF557, SIRPD, POLGARF, TGFB1, KRTAP12-4, SP7, SLC16A11, TNFRSF11A, NMI, DAAM2-AS1, DPH6, PRSS58, ZMAT3, AGGF1, SH2D3C, LCE1E, CERT1, UQCC4, ZNF525, ORAI1,
KRTAP10-5, NUDCD3, RINL, SLURP1, PRR23A, ABCA3, EXOC4, BICDL2, RPL22, AVL9, LCNL1, ANKS3, DNAAF8, PSME1, CCKBR, OR56A5, MYO19, FAM90A17, FAM90A16, FAM90A9, FAM90A15, FAM90A20, FAM90A5, FAM90A13, FAM90A8,
FAM90A18, FAM90A14, FAM90A3, VGLL2, MMRN2, PYDC1, ALDH2, PRPF18, EIF4E1B, SNCB, KCNC2, PPP6C, POU2AF1, POTEF, BTBD6, RBP1, RGS16, PEMT, OCEL1, UCHL5, POLD4, TDRD7, CKAP2L, ZNF672, NKD2,
RABGGTA, SYNE2, GPR26, APOO, TRAF4, NOTCH4, CAMSAP3, USP6NL, BLVRA, ENO2, TSPAN16, ALDH9A1, LRRC37A3, ZFP82, H2BC14, RAB28, PDE1B, DISC1, ACD, SGSH, EMC4, PIP5K1C, RAB38, RNF167, KCNC1,
FOXP2, ZNF836, WHRN, HYAL2, NCAN, MYT1, KCTD13, FBP1, PPM1J, SRRD, HPS4, HNF1A, TMIGD2, RBX1, SLC25A34, COPG2, NADK2, PSRC1, VCY1B, CFAP251, DSE, VPS26C, SRSF4, ATIC, TSPYL2,
TYROBP, SETD1B, HDGFL1, SBNO1, SHPRH, TPGS1, EPB41L2, MAPK8IP3, STX1A, FAM236C, ADAMTS1, NECTIN4, PSG4, SMIM10L2B, RAMAC, S100A4, S100A3, ASH2L, TBC1D2, ZNF45, LVRN, RPIA, SLC6A8, MAPRE3, INTS8,
LONP1, C1QC, SCML4, RNF14, CHORDC1, POC1A, ERCC5, CSNK2A3, SEMA3F, GABBR1, ZNF423, CXCL16, CMTM1, HCRT, RAB12, ANKRD35, WASF1, ULK4, CTSF, ZBTB2, ASTN2, ZBP1, PKD2L1, KLHL20, CD302,
DDX53, DACH1, FOXF1, HOXC13, FCHO1, EAF1, ATP6V1B2, ZNF319, SLC35E3, CCN2, ATP9B, SDR42E2, ERGIC3, SLC35E1, TPSD1, HDLBP, TNN, TXNDC12, IFRD2, RAB10, A3GALT2, FAM228A, HIP1R, SEC14L5, FYCO1,
TMEM256, ZMYND8, NPY2R, TRAPPC10, ALLC, HPCAL4, IQANK1, TAF11L7, SLC37A3, CRKL, FANCF, ATP6V1C2, KCNIP4, TCF21, MTMR9, DROSHA, NTN3, FOXJ2, MSRB1, RNF186, MUC5AC, RAB13, MAP3K7, DPF3, APOBEC4,
TMEM14A, LYRM7, SLC8A2, COBL, HDAC10, KIAA0930, EPSTI1, PROM2, METTL22, LRP3, MARK2, HNRNPF, KRT31, PGGHG, VARS1, ASTN1, NAP1L2, ITM2C, HTR5A, SLC25A23, ERG28, FXR2, AFG2A, FBXL18, RBPMS,
SLC5A8, FCAMR, TMEM147, CCDC7, LRPAP1, KLHL6, CYP2W1, KRTAP17-1, DCTN5, PALB2, LMTK3, COQ8B, PNMA6A, SLC35D4, INPP5E, CYP1A1, PIP5K1B, TMEM65, PCBP1, FBXO32, SERPINE2, GSG1L, SARS1, ZNF232, TP53BP2,
TPST1, COLEC12, RNFT2, AUP1, RNF222, RAN, PHETA1, MYL3, TMED7-TICAM2, FUT6, SLC23A1, EPB41L4A, MTMR12, SLC5A7, KRI1, SLN, KRT35, GUCA2B, DOCK6, SEL1L2, USF1, ZNF835, PPP1R35, SCGB1A1, LMBR1,
CDH24, OBSL1, CPSF1, FSIP1, EEF1G, CDK2, KIAA0825, KIAA1755, KRT34, WNT10A, CEBPA, RSPH1, YRDC, KCNH3, FOXH1, PPP1R16A, ATRN, SAMD5, GPX2, MAMDC2, PIK3C2B, PRSS53, DUOXA1, KCNK1, RO60,
GPCPD1, TNFRSF18, MYO1D, IQUB, FLNA, MITD1, VSIG10L, SYT8, TSPAN32, NIPAL1, ATP13A4, GPR12, MCUR1, CALY, KDELR2, AHNAK2, SCRN1, PTP4A3, KLHL27, PRR33, CEACAM18, KLC3, LGALS9C, ICA1L, THSD8,
BACE2, GRAPL, CCDC51, TMA7, MBOAT7, PEX10, PMEPA1, CLCF1, MCF2L, NKPD1, HAGH, ABCC3, HBEGF, RERE, HERC4, CLSTN1, COPS6, TTLL10, LTBP3, NAPSA, ALKAL1, CBLN3, THAP5, PNPLA8, PNKP,
MOGAT2, LEMD2, STON1-GTF2A1L, TAC3, NACAD, H2AB1, GLT8D2, HCFC2, NGFR, MCF2L2, SLFN12, SYNPR, RPS17, CFAP97, FOXQ1, MBD4, GCGR, HAUS4, CS, HBQ1, SERINC4, NOL9, CIMIP2A, ZNF213, DDAH2,
ADAMTS7, TMEM238, TEKTL1, PDE9A, MTMR11, HECTD3, EPX, NDST3, ARFGEF3, CLTRN, HYPK, VILL, TRAPPC9, UBE2K, VSTM2L, SLC4A11, ZNF473, ARHGAP22, DALRD3, ZIC1, XXYLT1, AFMID, MOCS3, OPRK1, COX6C,
GABPB2, ATAD2B, MICU3, CAMK1D, ZNF177, DHX34, FBXO3, SRSF2, CCDC85B, ARPC2, ATG16L2, RUNX1T1, PIRT, ZNF441, FTHL17, KRTAP10-2, SAMD11, METTL24, DLX5, MARK3, PRSS21, PTGDS, IHH, ACOT4, TMEM106A,
ZFTRAF1, DHRS11, XPOT, BRME1, TP73, WRAP73, SLX1A, SLX1B, RNFT1-DT, MAP7, MANBA, SYDE1, MUS81, CITED1, FAM131C, SLC16A2, IGSF9B, MCOLN3, NPAS3, KATNB1, LRRN2, SYCE1, DDX56, NBDY, CCN6,
ARHGEF1, GFRA3, BCLAF1, CDC42SE1, DDHD1, KRTAP10-11, AK8, TMEM125, ZMYND10, INTS15, ZNF267, TESMIN, SPEM1, LCA5L, ADAMTS8, TBC1D10C, TLE7, SPRED2, LIF, ZDHHC9, PNMA6E, POLRMT, CORT, BOD1L1, ATXN3L,
NPC2, NSMCE4A, IL10, CAMTA1, GARIN5A, TEX13C, MOCOS, ZFP62, NPRL3, GSDMD, NAXD, EIF5AL1, FAM133B, COA8, AQP12A, TBX4, USP9X, SPTLC1, IGFBP5, ZNF320, DNASE1L1, DNAJA3, SLC18A3, PPY, SLC25A1,
CCDC188, ANO9, ADCK1, KCNK9, ZDHHC20, GOLGB1, ZBTB34, PDPK1, PRKCA, TMEM263, NT5C, RPS6KA1, EBF4, RASGRP2, ITPR1, OPA3, MGAT4B, ZNF7, UBE2Q2, EIF5, NPRL2, SLC6A1, DSN1, NAT8, CD2AP,
DBX2, MTCL2, DPP4, GSX1, KRT75, SYNGAP1, PIK3C3, PHLDA1, RGS10, LSAMP, CTAG1A, DUS2, NOXO1, DBH, ARHGEF16, ZNF813, PKDREJ, TIAM1, NOA1, SKP1, SYCE2, KBTBD8, BCR, TNNI3, FANK1,
ANKLE2, CCL5, CC2D1B, COQ9, CIAPIN1, RGPD1, ADAMTS2, FOXE1, RUNDC3A, CLBA1, PKN1, XPC, NLRC5, ODAD1, ARL2, UXT, ZCCHC2, FOXI2, PPP6R2, VCY, GPC3, SHISA5, MOGAT3, ZNF395, MRPS34,
CCDC77, KDM5A, TBC1D3I, FZR1, CFAP298, CFAP298-TCP10L, NEDD4, THOC2, PTPRR, PRR14, ZNF558, LSMEM1, GLP1R, SUMO2, TSSK3, SLC16A5, THAP7, FAM120AOS, ZNF385A, KMT2A, CABLES2, NEK6, NCS1, ADORA2B, PLXND1,
RRP1B, RNASET2, E2F6, COG8, METTL4, NDC80, INHBA, PDHB, MLLT11, PTPN12, SLC71A1, PLA2G4D, SCGB1C2, SPG7, NWD2, HECW2, LRRC10B, PHGDH, UGT1A1, RBM8A, ZFPM1, ATAT1, SPICE1, MAX, CTRB1,
USP32, AEBP2, LRRC56, MTA1, SH3KBP1, UNC13A, PPDPF, FOSL1, TTLL4, SIRT6, ANKRD24, ACVR2A, TMEM132A, OTOG, CA5A, IRF8, MTIF3, LRIG3, VRK3, MYADML2, ZNF281, BRCA2, NEK5, MAJIN, ZAR1L,
TBXT, KLLN, MLDHR, NUDT21, PRSS36, IDNK, CDH15, TMC1, MKI67, CAPNS1, DNAJC1, HRAS, DNMT3B, DNAJB2, YTHDF1, TRIP4, DNAAF5, NLRP2, LCN12, CARHSP1, ATP6V0A1, SPATA31E1, BEX2, CNIH3, OR9A4,
KLHDC4, KRTAP11-1, LRR1, OTUD7B, RPS29, POLR1B, RNF6, RAD9A, NRSN2, ZNF552, LAMP5, TESC, DNAAF3, GLI4, SLC38A5, PIGF, SIGIRR, SCYGR6, CD63, KIF1C, RETREG3, ATPAF1, GCC2, DENND4B, ACY3,
ITGB3BP, RGS6, WWC3, ATP6V1H, KLHL18, HOMER3, YPEL4, GTPBP2, MAD2L1BP, CLCNKB, FADD, ZNF560, PADI2, H3C13, FKBP1A, ZCWPW1, CYP2A6, QARS1, NMUR1, FCN2, NEUROD1, CIAO1, TMEM127, CDYL2, SLIT2,
TNFAIP1, IFT20, NAT9, SLC38A12, RPS15, AGPAT2, CDIP1, LRRC58, OGDH, TBKBP1, CD164L2, SLC6A14, HCAR3, LINC02762, SOX11, TIMM10, ACKR2, HIGD1A, HCFC1, ATP8A1, MTFR1, RGS8, TTC23L, ATP6V0C, ZNF416,
IFFO2, CNOT4, SMC3, HIBADH, LATS2, SNX10, RFX6, DNAH2, TLCD3B, RNF103, PIGM, TTC29, SENP1, AGPS, NFE2L2, CIMIP3, INSM2, GNG5, ZIK1, PDE1C, SPMAP1, KRT17, WARS2, ZNF521, WT1,
CPSF4L, NUDCD1, IRF9, WDR89, TMEM266, DNAJC4, EPHA5, ABHD12, MORN1, UCN2, MIS12, ADGRG5, GNB3, MRGPRG, TRIM62, AK7, FAM3A, CDK3, CCL24, SGPP2, ACTL6B, ADGRG1, MCFD2, TEX12, SERPINA9,
LIPT2-AS1, CYP2E1, ZC2HC1A, NLRP3, SHISA7, MAN1C1, MCRIP2, SLC6A3, STRADA, KLHL30, FGFR2, SOX3, NHLRC3, SYTL1, SNRPG, OLIG2, C3, PIK3R2, PPM1F, COL18A1, KCNK17, POLD1, KAT5, DCPS, ATAD3B,
SYTL4, KRTAP27-1, MS4A12, ADCY2, IFT54, ABCB6, PRR7, MTHFD1, PTGDR2, XRCC4, TMEM167A, BLOC1S3, GMIP, PRRG1, ERFE, TREX1, NOTUM, RANGAP1, CORO2B, SERTAD1, MTERF4, SURF1, GHSR, CAMTA2, SPATC1,
FJX1, SPAG7, DIDO1, ASB1, NKAIN4, ARFGAP1, AKAP17A, PLAUR, HEATR9, PRDX5, ARHGAP23, LBHD1, NID1, AVPR1A, BTBD9, GRSF1, TMEM182, FZD5, SLC67A2, CHST1, IFNL1, PIP4K2A, PTCHD3, PGPEP1, RNASEH2A,
RPS6KA5, SCO2, TOR4A, HP1BP3, CFAP99, ESYT3, KIAA1549, CNTN1, SPATA2, PRDM8, GPT, DGKE, FAM240A, ACOXL, ANKRD30A, FBXO6, FBXO10, KLHL1, FAM178B, GABRB1, GABRA4, NHERF1, TBC1D3K, DYNLT1, TNPO3,
TUBGCP6, MRPL58, HSPA14, MSANTD7, SNX4, FAM237A, ZNF467, FOXN1, OPTC, RDH13, PTAFR, RPS19BP1, PRTFDC1, TMEM221, MORC3, ASB12, IPO9, RNF111, AMDHD1, DERL2, GPAT3, GPD1, ATOH7, SYCP2, TRIM25,
SULF2, LONP2, ERCC6, CD209, CCDC88C, SPNS1, ZC3H12B, TLL2, OOSP1, PALD1, GZMB, KBTBD3, PIF1, STARD4, AURKB, CYB5R1, ULBP2, UTP15, ANKRA2, GLRX3, EPHA1, CASP8, OLIG3, TRMT10A, MTTP,
TMEM210, TMEM38A, GNPAT, FSAF1, YPEL5, EDAR, TIMM21, IQCK, KCNF1, HSPA12A, ZSCAN29, F13A1, PDLIM7, OBP2B, MVB12A, BST2, KCTD15, TRAM1, NDUFA7, TLCD4-RWDD3, CARD9, PTBP3, MNX1, CHTF18, GSTM4,
SPAG11B, TMEM271, CHIC2, FBXO5, ARHGAP35, ITGB2, BNIP2, ZNF670, EIF2A, ERICH6B, CAMKMT, OR1A1, HSP90B1, MARS1, SYT5, INO80E, XYLT2, TMEM61, GAB4, MRPS22, NPY, ALOX12B, PADI3, ACER1, MRPL9,
LRRC72, TCHP, MIS18A, PRLR, TGIF2-RAB5IF, MBD3L3, PNMA8B, TMED10, CIBAR2, SEPSECS, STXBP2, RNF187, CD7, SLC35G4, MTCH2, DDO, CHCHD1, GRK1, ADAMTS5, FSCN1, MUSTN1, METTL6, ZNF804A, JARID2, DMWD,
SNAPC5, HCN4, UBE3D, RPL30, PRAM1, HERPUD1, USP30, PRDX3, ACTN4, ZNF581, ZNF580, ENAH, MAMSTR, CCNE2, TGIF2LY, TGIF2LX, PRDM6, HSPB2, ISL2, EFNB2, ANKRD36, LITAF, CCKAR, ERO1B, SLC12A2,
SUZ12, XAGE1A, UBE2V1, ITGAM, ZKSCAN2, SLC24A5, CENPVL2, PCSK6, HSD17B7, NOL4, PTP4A2, INAFM2, SLC25A35, COASY, ZNF579, KLRG2, FLVCR2, ABTB3, CRIPTO3, FAM20C, RNF103-CHMP3, CETP, NCDN, COQ10A, OXR1,
INSYN1, MRPL37, ZNF778, SMIM15, ZNF483, SCAPER, ARL6IP4, IFNL4, CSPP1, SDF4, CD164, TMEM240, PLET1, GATD1, SORCS3, SLC12A6, GPR37, POU4F3, BLOC1S4, CYB561A3, RPUSD1, MAPK1IP1L, CSTPP1, CITED4, WASL,
ADGRF3, C1D, AJM1, PBXIP1, RIBC2, SMC1B, XKR5, FBRSL1, LRRIQ4, KTI12, TALDO1, REPS2, TARP, DTX1, NEGR1, MYO5C, GNPNAT1, PDHX, DEUP1, TANGO6, CELF6, HJURP, NEK9, EPS15L1, EIF4A1,
MYL7, UGP2, ABCG5, MEGF10, PJA2, RMND5B, MKS1, SLC6A15, ZCCHC3, NDUFAB1, ZNF75D, ZNF449, POU3F2, ASIC4, MAZ, CHRDL2, TMX3, CCDC102B, NR6A1, SALL1, FAM76A, CCDC9B, GARIN5B, RLF, ANGPT1,
CLDN19, SLC38A10, CHMP1A, SPATA33, ABCA13, ATP2A3, KRTAP9-9, SERPINI1, TTF2, HSFX3, TMEM41A, PPP1CA, C2CD4C, GALNT15, DPF1, CNTN3, ZNF568, CKMT2, SLC13A5, TBC1D17, ANKRD37, FASTKD3, SLC30A8, DECR2, SHMT2,
ACAD9, FLII, EEF1E1, PCMT1, MPC1, FAM120A, ISG20L2, METTL25B, IGFBPL1, PGPEP1L, MAP3K14, PELI1, COQ8A, EGR1, TSPAN12, PABPC4, ELAPOR2, PET117, KAT14, NEURL2, ATP2B4, PVALEF, C1QTNF5, NPLOC4, GXYLT2,
PEX11B, HS3ST3A1, DEFA4, PCDHA4, ZNF362, AKAP10, TMEM164, PKDCC, PLPP6, SLC38A3, FAM221A, AP1S3, GTPBP6, SAMD14, MRPL14, COL20A1, STYXL2, GALNT11, MT1G, LOC107985101, KCNK7, SAMD4A, FAAP24, NEDD8, NEDD8-MDP1,
GMPR2, COMP, NPHS1, SLC26A7, CDC25C, UAP1L1, PPP4R3A, ADAMTS18, IP6K2, IRX2, ARMCX6, ARSJ, GDI2, REEP4, MEGF6, SAMTOR, SDR39U1, KLHL34, PGAM5, VWA7, CAMK2D, NUDT7, LMTK1, TCF3, NRAS,
FAM50A, ACADM, CYB5D2, KLHL31, CHCHD3, HIPK4, RANGRF, NUTF2, LCE3E, COL5A2, CCNF, NID2, ADRA2B, ARTN, CTSD, WASHC5, PDCD5, METAP1, PYM1, OGG1, GALE, LYAR, ZBTB49, H2AC14, DPAGT1,
KRT81, ADSS1, DTYMK, PCDHAC2, LINGO2, SAFB2, PTGER2, PSIP1, AKR1B10, KLHL26, SDR9C7, ACIN1, CCDC159, CHSY1, KBTBD11, ID1, NIBAN2, KCNK6, CCL3L3, LTN1, ZNF160, JAKMIP2, NDUFA5, GPRC5C, RASL10A,
ABITRAM, DOCK3, IVNS1ABP, MPPE1, PGF, IL17REL, XRCC2, NSUN5, PDCL, GJD2, PIP4P1, RGS11, ACSL4, DEFB109B, KCNH6, RNF115, LCE1B, LPAR3, CNNM1, STAT5A, FBXL19, TIMM23, TIMM23B, FAM9C, RPL22L1,
CANT1, BPI, DAGLA, STBD1, PIGL, BCKDHA, HLA-DQB2, CAMKV, BCKDK, TMEM100, ATG101, TSPAN3, NR4A1, TSPYL4, DNAJC9, TUBA1B, DACT2, BET1, KRTAP29-1, COL22A1, ZNF747, CHDH, TCF25, COL6A2, ZNF138,
SDR42E1, PCNX3, TP53RK, CNFN, PADI6, CRAT, TPM4, PLK2, DYNLT2B, PKIA, NANOS3, INSR, NCAM2, ADAT3, SCAMP4, ATAD3A, TENT5C, SERPINB13, TWF2, CRX, ATG9B, IL1RAPL2, GNB1L, GNG10, TEX13A,
CFLAR, RTN1, OR10G6, PRDM16, FLOT2, MND1, GHRHR, NINJ2, KCND1, DPH5, RNASE13, PCDHB16, ECT2, ZNF527, TMEM106B, CCDC86, PDF, PPP1R12A, CES1, PKP2, PRXL2B, HAUS1, ATP5F1A, ABHD15, TNFRSF6B,
OCM2, CDK20, REP15, ANKRD39, ANKRD23, SMIM3, ANKHD1, COMTD1, DLEU7, SRD5A2, UBE2O, ZNF582, SIPA1, EIF4B, CCDC163, SLCO6A1, SAP30BP, RECQL5, TMEM132D, CXCL5, ASB10, MYO1E, NRIP3, TECR, GSPT1,
BMPR1A, SCAF8, KIF2C, PDGFB, EOGT, SUSD4, SMARCA4, TIE1, MDN1, SPINK2, B3GNT4, ZNF316, CFAP73, SLC17A3, MINK1, MINAR1, TTC13, EGFL7, ZNF174, RC3H1, SACK1G, CILP, POLG2, PHF8, UBE2G2,
COL11A2, USP51, LZTS1, MINDY2, PGAP1, IFT46, PRR35, ANKRD34B, ARL8A, EIF4EBP1, UBXN2A, CYP4V2, LHX9, SLC2A8, CLN3, LRRC26, RCCD1, KRT32, USP22, ANHX, SLC27A6, ADAM8, ESPNL, BAIAP2L2, TRPC4AP,
IFIT2, CD8A, CHST8, PTDSS1, MTERF3, MKRN3, RBMXL1, KYAT3, SCAF1, NUDT11, PDZD4, SLC25A36, TINAGL1, ARHGEF17, ZNF707, TK1, FAM20B, CDK19, OXER1, LPCAT1, PARVG, ROCK1, APOA2, SAPCD2, RXRA,
LILRA5, MDK, MRPL12, CXADR, ZBTB3, PCDHA6, RIOK3, S100A10, MOB2, FAM234A, TRIM10, AGFG2, RBM15, CHD7, GAS7, SPAG4, SETD7, SIAH2, UBQLN1, FBXL6, CPNE7, LNPK, ELMOD1, CYB5R5, HUS1,
FUT3, GRAMD1B, ZDHHC3, LZTR1, ERAP1, ETV4, LAMP1, CXXC5, PSPC1, NCOA1, CYP4F11, ADAR, CC2D1A, DNPH1, LINC02560, U2SURP, SYNGR3, ZGRF1, SAMD15, MAGEA6, SEMA4A, RAD51C, FSTL4, SLC25A11, CCDC32,
VAV1, CAMSAP2, RTL8B, IVL, SLC39A1, EBAG9, ZNF335, TMEM170B, SIGLEC12, SIGLEC1, NAV1, NFATC2, KCNIP3, DCLRE1B, PRDM15, KCNIP2, MXD3, LNP1, EGLN1, P2RY8, CENPX, NECAB3, SEPTIN10, TFPI2, KIAA0232,
PIGZ, BHLHE40, HLA-DRB3, CTNNBIP1, ATMIN, ISM1, HMHB1, ARHGEF6, CEP120, NR1I3, NUBP2, ENTPD4, B3GNT8, STARD3NL, STK26, LTK, PLVAP, NANOS2, RAB6D, MAP3K9, CAPN12, NFKBIL1, RNF208, PIGT, SF3B5,
RNASEH2C, GRM4, HLF, ZNF57, FAM107B, ARV1, POMGNT1, NR5A1, FGF10, ABCA7, SIX5, ASZ1, SUCLG1, MED4, CENATAC, PSAT1, DUSP8, SUSD1, FAHD1, CNTFR, RASSF7, ZXDC, TMEM276-ZFTRAF1, SPAG17, ZSWIM1,
VPS16, SNRNP200, NABP1, COL4A1, TBC1D10A, ZNF133, GCM2, ATP10A, DHX36, PARP10, DSEL, CACUL1, RDH10, RNASE1, TBC1D24, AZGP1, NDUFA1, RNF113A, DRC2, CIART, ADAM29, CRYGA, CPZ, ANKS6, SCN4B,
NCMAP, DZIP1, IFRD1, GOSR2, SIK3, LRRC3C, RITA1, TUBB, MDC1, NUDT14, ARF3, TCEANC, AUH, KCTD11, RPS6KA2, OR5I1, ADPRHL1, MCTP2, IFNAR2-IL10RB, ENC1, PAPPA, NIPSNAP2, CIMIP2B, CYP11B2, TGFA,
SKOR1, CASKIN1, ZFP69, CDK17, NHLRC1, ZNF414, ATP6V1E1, PHOX2A, NIPAL3, UBE2Z, KCNJ8, CGREF1, TRPV3, GABRA3, CARD11, BCAR1, VAX2, OSBPL3, RNASE12, CRB2, PTEN, PDZD7, RPL6, HSD3B7, PIK3R1,
NCBP2, NCBP2AS2, MAGEL2, MTOR, TBCK, MBLAC1, LRP5, CCDC30, MAPK12, C1QTNF4, NKX2-4, CLK3, CPTP, GALT, COPS3, TAPBPL, GNE, BNIP3L, HPCA, EPOP, ZIC5, PPP1R13B, SSTR3, ZZEF1, MEST,
SPC24, CENPF, CRYL1, LRRC45, RELCH, CEACAM21, RBM42, SLC66A2, ARGLU1, TLR6, MAP2K2, ZNF638, NOC3L, FAM151A, GPR135, PHOSPHO1, RAB19, ZFP37, E2F4, B3GAT3, TIMP2, CNOT6, GC, HASPIN, HIRIP3,
PYGB, EXOC3L4, PRR3, PDE8A, TOM1L2, EEIG1, FSTL3, RFLNA, COL24A1, TMEM165, SGIP1, ARHGAP8, C5AR1, MMP24OS, CACNG6, NT5DC2, POLL, EIF2AK3, CLN8, ASPH, FGF4, FHL2, DUS1L, INHBE, ZNF555,
SLC30A6, KCNAB3, RNF166, CTU2, EDARADD, SETD6, PDIA3, DISP3, HROB, CLN5, TUBB8, NICOL1, USP54, CST2, FANCL, DIXDC1, ACSL6, NTMT2, LACTBL1, TUBB6, FAM163A, PAFAH1B3, TRPM7, LRIF1, ZKSCAN7,
ZNF501, RGPD4, UVSSA, HOMEZ, CD53, PRUNE2, DYNC1H1, MRPL36, LAMTOR4, DNTT, MYLK2, SSTR4, PSME2, PSPN, ZNF488, GPR142, NUB1, SLC37A2, KCNK18, PYCR3, PROB1, FGFR4, ETFA, KRTAP5-1, GAS6

Gene list: ETV2::FIGLA
Link: https://jaspar.elixir.no/matrix/MA1941.2
